Gene list: Generalized Tonic-Clonic Seizures With Focal Onset
Species: Homo sapiens
Database: Harmonizome dataset DisGeNET Gene-Disease Associations
Link: https://www.disgenet.org/browser/0/1/0/C0877017
Set type: disease
Association: gene-disease associations curated from genetic association studies
Measurement: genetic association by data aggregation from genome-wide association and other genetic association studies

Genes (23):
- COQ2 (coenzyme Q2, polyprenyltransferase)
- DNM1L (dynamin 1L)
- EPM2A (EPM2A glucan phosphatase, laforin)
- GABRA1 (gamma-aminobutyric acid type A receptor subunit alpha1)
- GABRG2 (gamma-aminobutyric acid type A receptor subunit gamma2)
- GRIN2A (glutamate ionotropic receptor NMDA type subunit 2A)
- KCNMA1 (potassium calcium-activated channel subfamily M alpha 1)
- KMT2D (lysine methyltransferase 2D)
- LGI1 (leucine rich glioma inactivated 1)
- MICAL1 (microtubule associated monooxygenase, calponin and LIM domain containing 1)
- NHLRC1 (NHL repeat containing E3 ubiquitin protein ligase 1)
- PCDH19 (protocadherin 19)
- PDSS2 (decaprenyl diphosphate synthase subunit 2)
- RELN (reelin)
- SCN1A (sodium voltage-gated channel alpha subunit 1)
- SCN1B (sodium voltage-gated channel beta subunit 1)
- SCN2A (sodium voltage-gated channel alpha subunit 2)
- SCN9A (sodium voltage-gated channel alpha subunit 9)
- SLC12A5 (solute carrier family 12 member 5)
- SLC22A5 (solute carrier family 22 member 5)
- SRPX2 (sushi repeat containing protein X-linked 2)
- STXBP1 (syntaxin binding protein 1)
- YARS2 (tyrosyl-tRNA synthetase 2)
